GO term: 8-oxo-7,8-dihydroguanine DNA N-glycosylase activity
Species: Gallus gallus
Database: Gene Ontology annotations
Description: Catalysis of the removal of 8-oxo-7,8-dihydroguanine bases by cleaving the N-C1' glycosidic bond between the oxidized purine and the deoxyribose sugar.
Identifier: GO:0034039
Synonyms: 8-oxoG DNA N-glycosylase activity
Parent terms: is a oxidized purine nucleobase lesion DNA N-glycosylase activity
Aspect: molecular function
Evidence codes: IBA biological aspect of ancestor; IEA electronic annotation

Genes annotated directly (2):
- MUTYH (mutY DNA glycosylase): enables, IBA
- OGG1 (8-oxoguanine DNA glycosylase): enables, IBA; IEA
